MOZ/MORF histone acetyltransferase complex
Bos taurus, Gene Ontology annotations

A histone acetyltransferase complex that has histone H3 acetyltransferase and coactivator activities. Subunits of the human complex include MYST3/MOZ, MYST4/MORF, ING5, EAF6 and one of BRPF1, BRD1/BRPF2 and BRPF3.

Identifier: GO:0070776
Parent terms: is a H3 histone acetyltransferase complex
Aspect: cellular component
Evidence codes: IBA biological aspect of ancestor; IEA electronic annotation; ISS sequence or structural similarity

Genes annotated directly (1):
- MEAF6 (MYST/Esa1 associated factor 6): part of, ISS

Genes annotated directly: part of, IBA; IEA (4):
- BRPF1 (bromodomain and PHD finger containing 1)
- KAT6B (lysine acetyltransferase 6B)
- KAT6A (lysine acetyltransferase 6A)
- BRPF3 (bromodomain and PHD finger containing 3)
